Phenotype: normal GTPase activity
Species: Schizosaccharomyces pombe
Database: PomBase single-locus phenotype annotations
Description: A molecular function phenotype in which the observed rate of a GTPase activity is normal (i.e. indistinguishable from wild type).
Identifier: FYPO:0001672
Parent terms: is a normal catalytic activity

Genes whose perturbation gives this phenotype (2):
- ryh1 (Rab family GTPase Ryh1): ryh1-Q70L (amino_acid_mutation, Not assayed or wild type, Enzyme assay data) PMID:20623139
- rhb1 (Rheb GTPase Rhb1): rhb1-K120R (amino_acid_mutation, Not assayed or wild type, Enzyme assay data) PMID:16262791; rhb1-N153T (amino_acid_mutation, Not assayed or wild type, Enzyme assay data) PMID:16262791
